# mitochondrial respiratory chain complex III (GO:0005750)

Organism: Rattus norvegicus
Source: miEAA, GO Annotations indirect mature

microRNAs (1):
- rno-miR-181c-5p
